Organism: Homo sapiens
Source: singleCellBase
Tissue: Embryonic stem cells

Markers, PMID 32946788 (6):
EST1, CD93, SOX17, SOX7, NRP1, NOTCH1

Markers, PMID 32946788 (7):
HEY2, SOX7, SOX17, KDR, NOTCH1, NRP1, GJA5

Cell type: Arterial cells, Embryonic stem cells
Papers: Multi-layered Spatial Transcriptomics Identify Secretory Factors Promoting Human Hematopoietic Stem Cell Development
